Organism: Canis lupus familiaris
Source: Gene Ontology annotations
Aspect: biological process
Evidence codes: IEA electronic annotation

Genes annotated directly (1):
- S1PR1 (sphingosine-1-phosphate receptor 1): involved in, IEA

GO term: cardiac muscle tissue growth involved in heart morphogenesis
The developmental growth of cardiac muscle tissue that contributes to the shaping of the heart.
Identifier: GO:0003245
Parent terms: is a growth involved in heart morphogenesis; is a cardiac muscle tissue growth; part of cardiac muscle tissue morphogenesis
